# ionotropic glutamate receptor activity (GO:0004970)

Organism: Danio rerio
Source: FishEnrichr library GO Molecular Function 2018
Set type: genes annotated to a Gene Ontology molecular function

Genes (18):
gria3a, grik5, grik4, grik1b, grin2da, gria2b, grin1b, grin1a, grik1a, grin2ab, grid2, gria4a, gria4b, gria2a, grin2bb, gria3b, grin2cb, grin2aa
